# PMC5955864-41388 2018 133 MOESM7 ESM.xlsx-2 Folds 84 Up genes-Supplementary Table S2 Eighty-four De-Repressed Genes By The Depletion Of EZH2

Organism: Homo sapiens
Source: Enrichr library Rummagene signatures
Set type: gene sets mined from supplementary tables of open-access papers
Resource: https://rummagene.com/

Labelled up (86):
- AARD (alanine and arginine rich domain containing protein)
- ALCAM (activated leukocyte cell adhesion molecule)
- APOL6 (apolipoprotein L6)
- ASTN1 (astrotactin 1)
- BATF3 (basic leucine zipper ATF-like transcription factor 3)
- C3 (complement C3)
- CA13 (carbonic anhydrase 13)
- CAV2 (caveolin 2)
- CD200 (CD200 molecule)
- CDHR3 (cadherin related family member 3)
- CHRDL1 (chordin like 1)
- CMTM7 (CKLF like MARVEL transmembrane domain containing 7)
- CNKSR3 (CNKSR family member 3)
- CSGALNACT1 (chondroitin sulfate N-acetylgalactosaminyltransferase 1)
- CXCL1 (C-X-C motif chemokine ligand 1)
- CXCL12 (C-X-C motif chemokine ligand 12)
- CXCL2 (C-X-C motif chemokine ligand 2)
- CXCL3 (C-X-C motif chemokine ligand 3)
- FAM241A (family with sequence similarity 241 member A)
- FAS (Fas cell surface death receptor)
- FMO4 (flavin containing dimethylaniline monoxygenase 4)
- FRMD3 (FERM domain containing 3)
- GCA (grancalcin)
- GCNT1 (glucosaminyl (N-acetyl) transferase 1)
- GNG11 (G protein subunit gamma 11)
- GRAMD1B (GRAM domain containing 1B)
- GRIA3 (glutamate ionotropic receptor AMPA type subunit 3)
- GUCY1B1 (guanylate cyclase 1 soluble subunit beta 1)
- HMCN2 (hemicentin 2)
- HOPX (HOP homeobox)
- HOXD1 (homeobox D1)
- IFIH1 (interferon induced with helicase C domain 1)
- IRAK2 (interleukin 1 receptor associated kinase 2)
- KCNAB1 (potassium voltage-gated channel subfamily A regulatory beta subunit 1)
- KLRC1 (killer cell lectin like receptor C1)
- KLRC4 (killer cell lectin like receptor C4)
- LCP1 (lymphocyte cytosolic protein 1)
- LTB (lymphotoxin beta)
- LY6D (lymphocyte antigen 6 family member D)
- MICA (MHC class I polypeptide-related sequence A)
- MICB (MHC class I polypeptide-related sequence B)
- MPP4 (MAGUK p55 scaffold protein 4)
- MPZL3 (myelin protein zero like 3)
- MYH15 (myosin heavy chain 15)
- NFAM1 (NFAT activating protein with ITAM motif 1)
- NOVA1 (NOVA alternative splicing regulator 1)
- NOVA2 (NOVA alternative splicing regulator 2)
- NTRK1 (neurotrophic receptor tyrosine kinase 1)
- PCGF5 (polycomb group ring finger 5)
- PKIB (cAMP-dependent protein kinase inhibitor beta)
- PLXDC1 (plexin domain containing 1)
- PRRX1 (paired related homeobox 1)
- PTGER4 (prostaglandin E receptor 4)
- PTPN3 (protein tyrosine phosphatase non-receptor type 3)
- PTPRZ1 (protein tyrosine phosphatase receptor type Z1)
- RARB (retinoic acid receptor beta)
- RERG (RAS like estrogen regulated growth inhibitor)
- RLN1 (relaxin 1)
- RLN2 (relaxin 2)
- SLC39A8 (solute carrier family 39 member 8)
- SLC7A8 (solute carrier family 7 member 8)
- SNCA (synuclein alpha)
- SSX1 (SSX family member 1)
- SSX2 (SSX family member 2)
- SSX2B (SSX family member 2B)
- SSX3 (SSX family member 3)
- SSX4 (SSX family member 4)
- SSX4B (SSX family member 4B)
- SSX5 (SSX family member 5)
- SSX6P (SSX family member 6, pseudogene)
- SSX7 (SSX family member 7)
- SSX8P (SSX family member 8, pseudogene)
- SSX9P (SSX family member 9, pseudogene)
- ST8SIA5 (ST8 alpha-N-acetyl-neuraminide alpha-2,8-sialyltransferase 5)
- STMN2 (stathmin 2)
- TANC2 (tetratricopeptide repeat, ankyrin repeat and coiled-coil containing 2)
- THEM5 (thioesterase superfamily member 5)
- TLR3 (toll like receptor 3)
- TLR7 (toll like receptor 7)
- TMEM100 (transmembrane protein 100)
- TMEM255A (transmembrane protein 255A)
- TNF (tumor necrosis factor)
- TNIK (TRAF2 and NCK interacting kinase)
- TRABD2B (TraB domain containing 2B)
- TRIM63 (tripartite motif containing 63)
- UBD (ubiquitin like modifier D)

Study: PMC5955864
